GO term: forebrain neuron development
Species: Bos taurus
Database: Gene Ontology annotations
Description: The process whose specific outcome is the progression of a neuron that resides in the forebrain, from its initial commitment to its fate, to the fully functional differentiated cell.
Identifier: GO:0021884
Parent terms: is a central nervous system neuron development; part of forebrain neuron differentiation
Child terms with annotated genes: pyramidal neuron development (1); hypothalamus gonadotrophin-releasing hormone neuron development (4)
Aspect: biological process
Evidence codes: IBA biological aspect of ancestor; ISS sequence or structural similarity

Genes annotated directly (3):
- LHX6 (LIM homeobox 6): involved in, IBA
- LHX8 (LIM homeobox 8): involved in, IBA
- RAPGEF2 (Rap guanine nucleotide exchange factor 2): involved in, ISS

Further genes annotated to more specific terms (5):
NRP2, PLXNA1, PLXNA3, SEMA3E, UQCRQ
